Organism: Homo sapiens
Source: Enrichr library DisGeNET
Set type: genes associated with a disease
Resource: https://www.disgenet.org

Genes (19):
ABCC9, AKT1, ECEL1, GJB2, GJB6, HLA-C, KDM5C, KLLN, KRT6A, PIK3CA, PKP1, PTEN, RAB3GAP1, RAB3GAP2, SDHB, SDHC, SDHD, SEC23B, SLC39A4

Set: Fissured tongue
